helicase activity
Candidozyma auris, Gene Ontology annotations

Catalysis of the reaction: ATP + H2O = ADP + phosphate, to drive the unwinding of a DNA or RNA helix.

Identifier: GO:0004386
Synonyms: ATP-dependent helicase activity
Parent terms: is a nucleic acid conformation isomerase activity; is a catalytic activity, acting on a nucleic acid; is a ATP-dependent activity
Child terms with annotated genes: DNA helicase activity (19); RNA helicase activity (6); DNA/RNA helicase activity (4)
Aspect: molecular function
Evidence codes: IEA electronic annotation

Genes annotated directly: enables, IEA (68):
- B9J08_000442
- B9J08_001343
- B9J08_001675
- B9J08_001704
- B9J08_001730
- B9J08_003586
- B9J08_005436
- CJI97_000051
- CJI97_000114
- CJI97_000190
- CJI97_000364
- CJI97_000442
- CJI97_000488
- CJI97_000576
- CJI97_000705
- CJI97_000721
- CJI97_000905
- CJI97_000925
- CJI97_001015
- CJI97_001092
- CJI97_001103
- CJI97_001128
- CJI97_001241
- CJI97_001414
- CJI97_001457
- CJI97_001573
- CJI97_001585
- CJI97_001589
- CJI97_001832
- CJI97_001836
- CJI97_001844
- CJI97_001882
- CJI97_001910
- CJI97_002026
- CJI97_002157
- CJI97_002315
- CJI97_002377
- CJI97_002406
- CJI97_002457
- CJI97_002474
- CJI97_002559
- CJI97_002615
- CJI97_002632
- CJI97_002728
- CJI97_002848
- CJI97_002887
- CJI97_002977
- CJI97_003084
- CJI97_003167
- CJI97_003228
- CJI97_003347
- CJI97_003489
- CJI97_003586
- CJI97_003608
- CJI97_003659
- CJI97_003763
- CJI97_003794
- CJI97_003801
- CJI97_003822
- CJI97_003856
- CJI97_003867
- CJI97_004162
- CJI97_004234
- CJI97_004383
- CJI97_004385
- CJI97_005170
- CJI97_005200
- CJI97_005456

Further genes annotated to more specific terms (20):
B9J08_000109, B9J08_000573, B9J08_001236, B9J08_000907, B9J08_001105, B9J08_004463, B9J08_003094, B9J08_003467, B9J08_002424, CJI97_001501, CJI97_003846, CJI97_005559, B9J08_001260, CJI97_002619, CJI97_000092, CJI97_003541, CJI97_001968, B9J08_003795, B9J08_002675, CJI97_005016
